Organism: Mus musculus
Source: miEAA, NPInter mature

microRNAs (14):
- mmu-miR-130a-3p
- mmu-miR-130b-3p
- mmu-miR-148a-3p
- mmu-miR-148b-3p
- mmu-miR-152-3p
- mmu-miR-1953
- mmu-miR-19a-3p
- mmu-miR-19b-3p
- mmu-miR-201-5p
- mmu-miR-301a-3p
- mmu-miR-301b-3p
- mmu-miR-421-3p
- mmu-miR-677-5p
- mmu-miR-721

microRNA set: Akap1
